hsa-miR-449b-5p
Homo sapiens, Harmonizome dataset MiRTarBase microRNA Targets

Link: http://mirtarbase.mbc.nctu.edu.tw/php/detail.php?mirtid=MIRT006353
Set type: microRNA
Association: target gene-microRNA associations from low-throughput or high-throughput microRNA targeting studies
Measurement: association by data aggregation

Genes (8):
CCNE2, CDC25A, CDK4, CDK6, GMNN, HDAC1, MET, SIRT1
